Organism: Bos taurus
Source: Gene Ontology annotations
Aspect: biological process
Evidence codes: IEA electronic annotation

Genes annotated directly (2):
- CASP7 (caspase 7): involved in, IEA
- CASP3 (caspase 3): involved in, IEA

GO term: cellular response to staurosporine
Any process that results in a change in state or activity of a cell (in terms of movement, secretion, enzyme production, gene expression, etc.) as a result of a staurosporine stimulus.
Identifier: GO:0072734
Parent terms: is a cellular response to alkaloid; is a response to staurosporine
